LY9 (Homo sapiens): relations recorded in curated interaction databases

LY9 interacts with AP2M1 (BioGRID/HPRD) [PMID 12621057]; DDX19B (BioGRID) [PMID 33961781]; EDEM3 (BioGRID) [PMID 33961781]; GUSB (BioGRID) [PMID 33961781]; HLA-F (BioGRID) [PMID 33961781]; IDUA (BioGRID) [PMID 33961781]; INPP5D (IntAct) [PMID 26221972]; LAMP2 (IntAct) [PMID 32814053]; PTPN11 (BioGRID) [PMID 11689425]; SH2D1A (BIND/IntAct/BioGRID/HPRD) [PMID 11389028, 11477068, 26221972]; SH2D1B (HPRD) [PMID 11689425]; SH3GLB1 (IntAct) [PMID 32814053].